# Inhibitory neuron, Brain

Organism: Homo sapiens
Source: CellMarker 2.0
Tissue: Brain
Condition: normal

Marker genes (7):
- LHX6 (LIM homeobox 6): experiment (PMID 30638744)
- DLX5 (distal-less homeobox 5): experiment (PMID 32961131)
- GAD1 (glutamate decarboxylase 1): experiment (PMID 31042697, 32961131, 33432193, 34281603); review (PMID 32976581, 35236372)
- SYT1 (synaptotagmin 1): experiment (PMID 34281603)
- DLX2 (distal-less homeobox 2): experiment (PMID 32961131)
- LHX5 (LIM homeobox 5): experiment (PMID 32961131)
- GAD2 (glutamate decarboxylase 2): experiment (PMID 33432193)

Cell Ontology: CL:0008029
Papers: Differential NOVA2-Mediated Splicing in Excitatory and Inhibitory Neurons Regulates Cortical Development and Cerebellar Function. Neuron 2019 (PMID 30638744) | Single-cell transcriptomic analysis of Alzheimer's disease. Nature 2019 (PMID 31042697) | Single-Cell Analyses Identify Brain Mural Cells Expressing CD19 as Potential Off-Tumor Targets for CAR-T Immunotherapies. Cell 2020 (PMID 32961131) | STAB: a spatio-temporal cell atlas of the human brain. Nucleic acids research 2020 (PMID 32976581) | Molecular characterization of selectively vulnerable neurons in Alzheimer's disease. Nature neuroscience 2021 (PMID 33432193) | Single-nucleus transcriptome analysis of human brain immune response in patients with severe COVID-19. Genome medicine 2021 (PMID 34281603) | Guidelines for bioinformatics of single-cell sequencing data analysis in Alzheimer's disease: review, recommendation, implementation and application. Molecular neurodegeneration 2022 (PMID 35236372)
